Organism: Homo sapiens
Source: Harmonizome dataset COMPARTMENTS Text-mining Protein Localization Evidence Scores
Set type: cellular component
Association: protein-cellular component associations from automated text-mining of biomedical literature
Measurement: association by text-mining

Genes (7):
- ERBB3 (erb-b2 receptor tyrosine kinase 3)
- ERBB4 (erb-b2 receptor tyrosine kinase 4)
- ERBB2 (erb-b2 receptor tyrosine kinase 2)
- MKI67 (marker of proliferation Ki-67)
- FASN (fatty acid synthase)
- EGFR (epidermal growth factor receptor)
- BCL2 (BCL2 apoptosis regulator)

Gene list: erbb4-erbb3 complex
A heterodimeric complex between the tyrosine kinase receptors ERBB4 (also called HER4) and ERBB3 (also called HER3). ERBB3 has impaired kinase activity so relies on the kinase activity of its heterodimer partner for activation and signal transmission. (Gene Ontology, GO_0038140)
